neuropeptide binding (GO:0042923)
Caenorhabditis elegans, WormEnrichr library GO Molecular Function AutoRIF

Set type: genes linked to the term through PubMed papers that mention both

Genes (98):
- eat-17 (Rab GTPase-activating protein eat-17)
- flp-18 (SVPGVLRF-amide 3)
- flp-2 (SPREPIRF-amide)
- cup-4 (Acetylcholine receptor-like protein cup-4)
- bro-1 (Core-binding factor subunit beta homolog bro-1)
- rnt-1 (Runt-related transcription factor rnt-1)
- ser-6 (G-protein coupled receptors family 1 profile domain-containing protein)
- ric-19 (Resistance to inhibitors of cholinesterase protein 19)
- unc-13 (Phorbol ester/diacylglycerol-binding protein unc-13;Protein kinase C)
- unc-2 (Voltage-dependent calcium channel type A subunit alpha-1)
- nhx-2 (Na(+)/H(+) exchanger protein 2)
- age-1 (Phosphatidylinositol 3-kinase age-1)
- egl-3 (Neuroendocrine convertase 2)
- daf-2 (Insulin-like receptor subunit beta;Protein kinase domain-containing protein;receptor protein-tyrosine kinase)
- dbn-1 (DreBriN 1/DreBriN-like (where Drebrin is from Developmentally REgulated BRaIN protein) family homolog)
- ins-1 (Insulin-like peptide INSL5)
- dop-1 (Dopamine receptor 1)
- daf-7 (Dauer larva development regulatory growth factor daf-7)
- mxl-3 (Protein mxl-3)
- kin-2 (cAMP-dependent protein kinase regulatory subunit)
- gpn-1 (GlyPicaN)
- dat-1 (Sodium-dependent dopamine transporter)
- tax-2 (Cyclic nucleotide-binding domain-containing protein)
- cav-2 (Caveolin-2)
- ykt-6 (synaptobrevin family protein)
- skn-1 (BZIP domain-containing protein;Protein skinhead-1)
- egl-8 (1-phosphatidylinositol 4,5-bisphosphate phosphodiesterase;1-phosphatidylinositol 4,5-bisphosphate phosphodiesterase beta egl-8;Phosphoinositide phospholipase C)
- Y67D8C.9 (Aminopeptidase)
- unc-73 (CRAL-TRIO domain-containing protein;DH domain-containing protein;Rho guanine nucleotide exchange factor 26;Triple functional domain protein)
- flp-19 (WANQVRF-amide)
- lon-2 (LONg)
- rho-1 (Ras-like GTP-binding protein rhoA)
- tax-4 (Cyclic nucleotide-gated channel)
- crh-1 (CREB homolog crh-1)
- nlg-1 (Carboxylesterase type B domain-containing protein;Neuroligin-1)
- atn-1 (Alpha-actinin, sarcomeric)
- AC3.5 (Aminopeptidase;Aminopeptidase-like protein AC3.5)
- sfa-1 (Branchpoint-bridging protein)
- anp-1 (Aminopeptidase)
- ser-7 (G-protein coupled receptors family 1 profile domain-containing protein)
- tyra-3 (G-protein coupled receptors family 1 profile domain-containing protein)
- npr-4 (G-protein coupled receptors family 1 profile domain-containing protein)
- pde-1 (Phosphodiesterase;putative 3',5'-cyclic phosphodiesterase pde-1)
- gpb-1 (Guanine nucleotide-binding protein subunit beta-1;WD_REPEATS_REGION domain-containing protein)
- pkc-1 (Protein kinase C;Protein kinase C-like 1B)
- irk-1 (Inward rectifier potassium channel irk-1)
- octr-1 (G-protein coupled receptors family 1 profile domain-containing protein)
- ceh-19 (Homeobox protein ceh-19)
- gcy-36 (Soluble guanylate cyclase gcy-36)
- ser-3 (G-protein coupled receptors family 1 profile domain-containing protein)
- egl-21 (Carboxypeptidase E)
- npr-1 (Neuropeptide receptor npr-1)
- F46C5.9 (WD_REPEATS_REGION domain-containing protein)
- nlp-3 (Neuropeptide-Like Protein)
- ent-1 (Equilibrative nucleoside transporter 3)
- ltah-1.1 (Aminopeptidase ltah-1.1)
- flp-21 (GLGPRPLRF-amide)
- tbc-8 (Rab GTPase-activating protein tbc-8)
- pha-4 (Defective pharyngeal development protein 4)
- rheb-1 (GTP-binding protein Rheb homolog 1)
- gsa-1 (Guanine nucleotide-binding protein G(s) subunit alpha)
- oxi-1 (Ubiquitin-protein ligase E3B)
- unc-30 (Homeobox domain-containing protein;Homeobox protein unc-30)
- hlh-30 (Helix-loop-helix protein 30)
- egl-30 (Guanine nucleotide-binding protein subunit alpha)
- gcy-9 (Receptor-type guanylate cyclase gcy-9)
- unc-36 (Voltage-dependent calcium channel unc-36)
- egl-6 (G-protein coupled receptors family 1 profile domain-containing protein)
- srh-234 (Serpentine Receptor, class H)
- dkf-1 (Serine/threonine-protein kinase dkf-1)
- unc-75 (RRM domain-containing protein)
- tbc-2 (PH domain-containing protein)
- nrx-1 (Neurexin-3-beta)
- glb-5 (Globin domain-containing protein)
- ttx-3 (LIM/homeobox protein ttx-3)
- lig-4 (DNA ligase IV)
- dbl-1 (Protein dbl-1)
- glb-33 (G-protein coupled receptors family 1 profile domain-containing protein)
- ltah-1.2 (Peptidase M1 leukotriene A4 hydrolase/aminopeptidase C-terminal domain-containing protein)
- npr-17 (putative G-protein coupled receptor C06G4.5)
- daf-16 (Forkhead box protein O)
- unc-31 (Calcium-dependent secretion activator)
- lgg-1 (Protein lgg-1)
- nlp-12 (Neuropeptide-Like Protein)
- gcy-35 (Guanylate cyclase domain-containing protein;Soluble guanylate cyclase gcy-35)
- mef-2 (MEF2 transcription factor homolog)
- osm-10 (Major sperm protein)
- osm-6 (Intraflagellar transport protein 52 C-terminal domain-containing protein)
- nlp-7 (Neuropeptide-like protein 7)
- unc-32 (V-type proton ATPase 116 kDa subunit a 1)
- fox-1 (Sex determination protein fox-1)
- F15E6.3 (Glycine-rich cell wall structural protein)
- hif-1 (Hypoxia-inducible factor 1;PAS domain-containing protein)
- sup-17 (Disintegrin and metalloproteinase domain-containing protein 10 homolog)
- unc-108 (Ras-related protein Rab-2)
- ckr-2 (G-protein coupled receptors family 1 profile domain-containing protein)
- ins-7 (Insulin-like peptide 7;putative insulin-like peptide beta-type 4)
- unc-55 (Nuclear hormone receptor unc-55)
